TNFSF14 (Homo sapiens): relations recorded in curated interaction databases

TNFSF14 interacts with ADAM33 (BioGRID) [PMID 32296183]; ADIPOQ (IntAct/BioGRID) [PMID 32296183]; AHCTF1 (BioGRID) [PMID 33961781]; ANKRD28 (BioGRID) [PMID 33961781]; APP (BioGRID) [PMID 21832049]; BHLHE40 (IntAct) [PMID 33179750]; BIRC2 (BioGRID/HPRD) [PMID 12571250]; BIRC3 (HPRD) [PMID 12571250]; BMP10 (IntAct/BioGRID) [PMID 32296183]; CANX (BioGRID) [PMID 33961781]; CCPG1 (BioGRID) [PMID 33961781]; CDC42EP1 (BioGRID) [PMID 33961781]; CLDN11 (IntAct/BioGRID) [PMID 32296183]; CLDN19 (IntAct/BioGRID) [PMID 32296183]; CLGN (BioGRID) [PMID 33961781]; COQ8B (BioGRID) [PMID 33961781]; CXCL9 (IntAct/BioGRID) [PMID 32296183]; DBX1 (IntAct) [PMID 33179750]; DIABLO (BioGRID/HPRD) [PMID 12571250]; DNAJA3 (BioGRID) [PMID 33961781]; DNAJB9 (BioGRID) [PMID 33961781]; DNAJC16 (BioGRID) [PMID 33961781]; EARS2 (BioGRID) [PMID 33961781]; ECPAS (BioGRID) [PMID 33961781]; EIF2B3 (BioGRID) [PMID 33961781].
TNFSF14 interacts with EIF2B5 (BioGRID) [PMID 33961781]; ERF (IntAct) [PMID 33179750]; ESRRB (IntAct) [PMID 33179750]; FANCD2 (BioGRID) [PMID 33961781]; FASTKD1 (BioGRID) [PMID 33961781]; GOLPH3 (BioGRID) [PMID 33961781]; GP9 (BioGRID) [PMID 33961781]; GUF1 (BioGRID) [PMID 33961781]; HAX1 (BioGRID) [PMID 33961781]; HES5 (IntAct) [PMID 33179750]; HEY1 (IntAct) [PMID 33179750]; HEY2 (IntAct) [PMID 33179750]; HHEX (IntAct) [PMID 33179750]; HLA-C (BioGRID) [PMID 33961781]; HOXC8 (IntAct) [PMID 33179750]; HOXD13 (BioGRID) [PMID 33961781]; HS2ST1 (BioGRID) [PMID 33961781]; HSPA5 (BioGRID) [PMID 33961781]; IRX5 (IntAct) [PMID 33179750]; IRX6 (IntAct) [PMID 33179750]; JAGN1 (IntAct/BioGRID) [PMID 32296183]; KCTD2 (BioGRID) [PMID 33961781]; KDELR2 (BioGRID) [PMID 33961781]; LHFPL3 (IntAct/BioGRID) [PMID 32296183]; LTB (IntAct/HPRD) [PMID 10318773].
TNFSF14 interacts with LTBR (IntAct/BioGRID/HPRD) [PMID 10318773, 10799510, 12571250, 26977880]; MAL (IntAct/BioGRID) [PMID 32296183]; MELK (BioGRID) [PMID 33961781]; MFF (BioGRID) [PMID 33961781]; MLX (IntAct) [PMID 33179750]; MON2 (BioGRID) [PMID 33961781]; MYL1 (BioGRID) [PMID 33961781]; MYL11 (BioGRID) [PMID 33961781]; NOM1 (BioGRID) [PMID 33961781]; NR2F1 (BioGRID) [PMID 33961781]; NR2F2 (IntAct) [PMID 33179750]; NUDT1 (BioGRID) [PMID 33961781]; OLFM4 (IntAct/BioGRID) [PMID 32296183]; PAX5 (IntAct) [PMID 33179750]; PAX8 (IntAct) [PMID 33179750]; PAX9 (IntAct) [PMID 33179750]; PBXIP1 (BioGRID) [PMID 33961781]; PLLP (IntAct/BioGRID) [PMID 32296183]; PTTG1IP (IntAct/BioGRID) [PMID 32296183]; RIF1 (BioGRID) [PMID 33961781]; RSAD1 (BioGRID) [PMID 33961781]; RUSF1 (BioGRID) [PMID 33961781]; RUVBL1 (BioGRID) [PMID 33961781]; RUVBL2 (BioGRID) [PMID 33961781]; SEC22A (IntAct/BioGRID) [PMID 32296183].
TNFSF14 interacts with SEC23A (IntAct/BioGRID) [PMID 32296183]; SGCB (BioGRID) [PMID 33961781]; SOX14 (IntAct) [PMID 33179750]; SYS1 (IntAct/BioGRID) [PMID 32296183]; TAMM41 (BioGRID) [PMID 33961781]; TARS2 (BioGRID) [PMID 33961781]; TM9SF1 (BioGRID) [PMID 33961781]; TMEM11 (IntAct/BioGRID) [PMID 32296183, 33961781]; TMEM209 (BioGRID) [PMID 33961781]; TMEM30A (BioGRID) [PMID 33961781]; TNFRSF14 (IntAct/BioGRID/HPRD) [PMID 9462508, 10318773, 10799510, 11390428, 26977880]; TNFRSF6B (IntAct/DIP/BioGRID/HPRD) [PMID 9462508, 10318773, 11390428, 11994433, 21300286, 25087510]; TNNT3 (BioGRID) [PMID 33961781]; TRAF2 (BioGRID/HPRD) [PMID 12571250]; TRAF3 (BioGRID/HPRD) [PMID 12571250]; TUBB8 (BioGRID) [PMID 33961781]; TUBGCP3 (BioGRID) [PMID 33961781]; UPK2 (IntAct/BioGRID) [PMID 32296183]; YTHDF1 (BioGRID) [PMID 33961781]; ZBTB14 (IntAct) [PMID 33179750]; ZDHHC24 (IntAct) [PMID 32296183]; ZSCAN4 (IntAct) [PMID 33179750].